4,5,6,7-tetrabromobenzimidazole
Homo sapiens, DSigDB

Evidence: ChEMBL activity

Targets (1):
- ATAD5 (ATPase family AAA domain containing 5): Potency 4609.0 nM
